# adenylate cyclase-activating adrenergic receptor signaling pathway (GO:0071880)

Organism: Danio rerio
Source: FishEnrichr library GO Biological Process 2018
Set type: genes annotated to a Gene Ontology biological process

Genes (27):
adra1aa adra1ab adra1ba adra1bb adra1d adra2a adra2b adra2c adra2da adra2db adrb1 adrb2a adrb2b adrb3a adrb3b chga drd2a drd2b drd2l drd3 drd4-rs drd4a gpr101 hrh3 LOC100330650
LOC100331077 taar19t
